# morphogenesis of an epithelial fold

Organism: Mus musculus
Source: miEAA, miRPathDB GO Biological process mature

microRNAs (2):
- mmu-miR-503-5p
- mmu-miR-664-3p
